Organism: Mus musculus
Source: miEAA, GO Annotations indirect mature

microRNAs (5):
mmu-miR-124-3p, mmu-miR-214-3p, mmu-miR-5110, mmu-miR-680, mmu-miR-761

microRNA set: negative regulation of activation of membrane attack complex (GO:0001971)
